Gene set: GOMF_NADPLUS_PROTEIN_ARGININE_ADP_RIBOSYLTRANSFERASE_ACTIVITY
Species: Mus musculus
Database: MSigDB 2026.2.Mm, GO molecular function
Description: NAD+-protein-arginine ADP-ribosyltransferase activity
Exact source: GO:0106274

Members (7):
Arf4, Art1, Art2b, Art3, Art4, Art5, Sirt6
